# aspartate-tRNA(Asn) ligase activity

Organism: Mus musculus
Source: Gene Ontology annotations
Aspect: molecular function
Evidence codes: IEA electronic annotation; ISO sequence orthology

Catalysis of the reaction: tRNA(Asx) + L-aspartate + ATP = aspartyl-tRNA(Asx) + diphosphate + AMP.

Genes annotated directly (1):
- Dars2 (aspartyl-tRNA synthetase 2 (mitochondrial)): enables, IEA; ISO

Identifier: GO:0050560
Synonyms: aspartate-tRNAAsn ligase activity
Parent terms: is a aminoacyl-tRNA ligase activity
